WP_NRP1_TRIGGERED_SIGNALING_IN_PANCREATIC_CANCER
Homo sapiens, MSigDB 2026.2.Hs, WikiPathways

NRP1 triggered signaling in pancreatic cancer

Exact source: WP5144

Members (53):
- EGFR (epidermal growth factor receptor)
- AKT3 (AKT serine/threonine kinase 3)
- RELB (RELB proto-oncogene, NF-kB subunit)
- COL1A2 (collagen type I alpha 2 chain)
- EGF (epidermal growth factor)
- MMP2 (matrix metallopeptidase 2)
- FLT1 (fms related receptor tyrosine kinase 1)
- NFKB1 (nuclear factor kappa B subunit 1)
- CHD2 (chromodomain helicase DNA binding protein 2)
- AKT1 (AKT serine/threonine kinase 1)
- KDR (kinase insert domain receptor)
- SMAD3 (SMAD family member 3)
- CCNE1 (cyclin E1)
- VEGFA (vascular endothelial growth factor A)
- MAPK3 (mitogen-activated protein kinase 3)
- CCNE2 (cyclin E2)
- SMAD4 (SMAD family member 4)
- BCAR1 (BCAR1 scaffold protein, Cas family member)
- TGFBR1 (transforming growth factor beta receptor 1)
- SLC39A4 (solute carrier family 39 member 4)
- NFKB2 (nuclear factor kappa B subunit 2)
- CCN2 (cellular communication network factor 2)
- SEMA3A (semaphorin 3A)
- CDK2 (cyclin dependent kinase 2)
- CDH5 (cadherin 5)
- PLXNA4 (plexin A4)
- PLXNA1 (plexin A1)
- TGFB3 (transforming growth factor beta 3)
- RAC1 (Rac family small GTPase 1)
- GSK3A (glycogen synthase kinase 3 alpha)
- COL1A1 (collagen type I alpha 1 chain)
- MMP9 (matrix metallopeptidase 9)
- SNAI2 (snail family transcriptional repressor 2)
- TGFBR2 (transforming growth factor beta receptor 2)
- CHD1 (chromodomain helicase DNA binding protein 1)
- MAP2K1 (mitogen-activated protein kinase kinase 1)
- MAP2K2 (mitogen-activated protein kinase kinase 2)
- SRC (SRC proto-oncogene, non-receptor tyrosine kinase)
- REL (REL proto-oncogene, NF-kB subunit)
- TGFBR3 (transforming growth factor beta receptor 3)
- PECAM1 (platelet and endothelial cell adhesion molecule 1)
- MAPK1 (mitogen-activated protein kinase 1)
- PLXNA2 (plexin A2)
- SNAI1 (snail family transcriptional repressor 1)
- SMAD2 (SMAD family member 2)
- MET (MET proto-oncogene, receptor tyrosine kinase)
- PTK2 (protein tyrosine kinase 2)
- AKT2 (AKT serine/threonine kinase 2)
- CDKN1B (cyclin dependent kinase inhibitor 1B)
- TGFB2 (transforming growth factor beta 2)
- NRP1 (neuropilin 1)
- RELA (RELA proto-oncogene, NF-kB subunit)
- HGF (hepatocyte growth factor)
